# SOX10 (SRY-box transcription factor 10)

Organism: Homo sapiens
Source: ChEA3 tissue library, urinary
Content: genes co-expressed with the factor in samples of this tissue

Co-expressed genes (300):
NHLH1, IFT81, PCDH11X, AC006509.7, RBFOX3, C3orf70, CNTN2, RPS20P22, C2orf80, RP11-347J14.4, RP11-791G16.2, GNG3, MYOZ3, UBE2V2, ZFR2, AC108925.1, AC010412.1, AC022405.1, RP11-606M12.1, ATAD3C, PSTK, AC006014.8, IAPP, HMGB1P39, SPACA7,
RP11-34P1.1, SYT5, NANOG, MYL10, HSCB, DUSP28, ZNF766, SNRPD1, CA14, ZNF599, ING5, AC009967.3, KLK10, ZNF7, ZNF136, CASP6, AC005176.2, AC110926.4, MILR1, TVP23C, C17orf75, ORAI2, ARHGAP42P4, PLCXD1, NSRP1,
KIAA1958, TSLIG1, GREB1, GATAD1, PRKN, IZUMO1, ZRSR2, ARMH2, NOTO, ITGB1BP2, GMEB1, RP11-449H3.1, IMMP1L, GCM1, TMC1, AP1M1, DZANK1, HEATR9, TSPAN10, AL360294.1, VTI1A, AC068044.1, OR1AB1P, PYGM, KRT8P29,
FAM177A1, FTLP10, PLA2G2C, BPIFB5P, NT5DC3, RP11-648O15.1, ZNF101, RBM23, RP5-859M6.1, MTCO1P15, FUT2BP, RILPL1, C9orf85, FBXO43, CHST12, COG8, MARCHF9, XXBAC-BCX105G6.12, DRC8, RP11-1016B18.1, TRAPPC5, GNG4, EPB41L4A, EIF3EP2, KCNK6,
SLC25A41, SPATA31C1, RPL30P11, TTYH1, NEK9, ST3GAL2, TBX4, FAM131A, POMT2, ZBTB8A, UBE2L5, UBE2Q2P2, AC010287.1, NIPA2P4, OPA3, ARPIN, NBR2, MAGEB10, RPL7AP65, GCNA, CCL16, RP11-229P13.2, RP13-198D9.4, METTL6, LY6G5C,
RP11-266I3.1, ISLR2, GABPB2, FANCD2OS, KAT7, AC156455.2, YIPF4, NPAP1P3, IDO2, OR8S1, RP11-820K3.3, RPL21P135, ACTC1, SLC36A3, STMND1, FCAR, RP11-10G12.2, RPS27L, EXD1, MPIG6B, RP11-333E13.4, CATSPERD, DHRS7B, DGKB, AC111200.2,
SCAND2P, RP5-961K14.2, ZNF445, METTL16, PCSK7, TRIM73, CA5A, TERB2, RP13-638C3.6, KRABD2, TRMT10B, RP1-303A1.1, RP5-1136G2.1, PEX26, SETDB2, TMPRSS7, ZNF713, BTBD10P2, RP1-296G17.3, NDUFB4P8, LAT2, TBXA2R, DAPK2, RP11-294O2.1, CRCP,
MRPL42, VENTXP4, VIM2P, CCDC38, ACAN, ZNF483, AL353898.1, NOL9, ZNF419, TM2D1, SMIM7, METTL2B, COX6B2, ZNF382, SPRYD4, MIXL1, TNFRSF9, LARP1BP1, KCNMB1, PNLIPP1, EMC4, LRRN4CL, ZBTB25, PRXL2C, ITGA2B,
RPL15P4, AC092933.4, ZDHHC8BP, LEP, LY6G5B, PDILT, PMCHL1, SCNM1, TAS2R3, SANBR, DDX19A, PCDHA10, RP11-288D15.1, SMPD3, ZNF677, AC073551.1, SLC35E3, GPN2, APOF, NEK8, RP11-111F16.2, TCEANC, PSPN, PCBD2, EPN1,
ATXN2, AMD1P4, MYL6P4, RSPH10B2, ANKRD54, ZNF789, NRDE2, WDR73, HIF1AN, AP006285.1, AP006285.2, AC145141.1, DNAJC5B, RABGGTB, MRLN, ZNF90P3, CHST5, LRRC74BNL, C15orf40, SMAD2, GFI1B, ART3, DUXAP3, MSS51, IL40,
CD22, HSPE1P10, MAST1, PIF1, RPP14, CTD-2349B8.1, PRR27, TYW5, DNAJC7, FBXL20, APOBEC3A, CYP4F30P, CRIPTO3, GTF2IRD2, HMGB3P21, RPS7P2, GATD1, NUP210L, PBOV1, GP1BA, ESCO1, SMU1, ANKLE2, SRSF4, ZNF891,
RP11-44D5.1, IFT22, RSPH3, RP11-1348G14.1, MRPS23, SAMD4B, CFAP300, TRPC5, TRAF3IP2, YWHAQP5, BTBD18, LRIG2, PNLIPRP1, AC027612.3, GEMIN6, KCNJ14, CACNA1A, TRAPPC2, IRGQ, RPS18P13, AGO3, AC013474.4, CYB561A3, UTP11, MTCO3P21
